Kidney Neoplasms
Rattus norvegicus, Rat Genome Database disease ontology annotations

Tumors or cancers of the KIDNEY.

Identifier: DOID:9002265
Synonyms: Kidney Neoplasm; renal neoplasm; renal neoplasms
Parent terms: is a kidney disease; is a Urologic Neoplasms
Child terms with annotated genes: kidney cancer (6506); kidney benign neoplasm (6)
Further genes annotated only to more specific terms: 6454
Evidence codes: IDA direct assay; IEP expression pattern; ISO sequence orthology

Genes annotated directly (68):
- Timp3 (TIMP metallopeptidase inhibitor 3): ISO PMID:15217927
- Tsc1 (TSC complex subunit 1): ISO PMID:11438694
- Mapk1 (mitogen activated protein kinase 1): ISO from CTD PMID:21813464
- Cdkn2a_v1: ISO PMID:17369505
- Bard1 (BRCA1 associated RING domain 1): ISO from ClinVar PMID:25085752
- Cdkn2a (cyclin-dependent kinase inhibitor 2A): ISO PMID:11037653; ISO PMID:17369505
- Akt1 (AKT serine/threonine kinase 1): ISO PMID:17646270
- Bcor (BCL6 co-repressor): ISO from CTD PMID:26098867
- Gstt1 (glutathione S-transferase theta 1): ISO from CTD PMID:20663906 | susceptibility, ISO PMID:17617661
- Met (MET proto-oncogene, receptor tyrosine kinase): ISO PMID:9140397
- Atp7b (ATPase copper transporting beta): ISO from CTD PMID:11509115
- Braf (B-Raf proto-oncogene, serine/threonine kinase): ISO from CTD PMID:21813464
- Il2 (interleukin 2): ISO from CTD PMID:17105418
- Fignl1 (fidgetin-like 1): ISO from CTD PMID:28321044
- Dync1h1 (dynein cytoplasmic 1 heavy chain 1): ISO from ClinVar PMID:28492532
- Tph1 (tryptophan hydroxylase 1): ISO from CTD PMID:28321044
- Hltf (helicase-like transcription factor): ISO from CTD PMID:16762066
- Slc5a5 (solute carrier family 5 member 5): ISO from CTD PMID:12489024
- Mitf (melanocyte inducing transcription factor): ISO from ClinVar PMID:10578055
- Hamp (hepcidin antimicrobial peptide): ISO from CTD PMID:28321044
- Smarca4 (SWI/SNF related BAF chromatin remodeling complex subunit ATPase 4): ISO from ClinVar PMID:25741868
- Slc22a2 (solute carrier family 22 member 2): ISO PMID:23228442
- Icam1 (intercellular adhesion molecule 1): ISO PMID:7686390
- Birc5 (baculoviral IAP repeat-containing 5): disease progression, ISO PMID:11150435
- Vangl2 (VANGL planar cell polarity protein 2): ISO PMID:12011999
- Tpt1 (tumor protein, translationally-controlled 1): ISO from CTD PMID:28321044
- Bap1 (BRCA1 associated deubiquitinase 1): ISO from CTD PMID:26719535
- Rassf5 (Ras association domain family member 5): ISO from CTD PMID:25217643
- Kras (KRAS proto-oncogene, GTPase): IDA PMID:9020896
- Aurka (aurora kinase A): ISO from CTD PMID:18497064
- Hpgds (hematopoietic prostaglandin D synthase): ISO from CTD PMID:28321044
- Esco2 (establishment of sister chromatid cohesion N-acetyltransferase 2): ISO from CTD PMID:28321044
- Itgb2 (integrin subunit beta 2): ISO PMID:11907109
- Ube2t (ubiquitin-conjugating enzyme E2T): ISO from CTD PMID:28321044
- Cdkn1b (cyclin-dependent kinase inhibitor 1B): ISO from CTD PMID:21693435
- Top2a (DNA topoisomerase II alpha): disease progression, ISO PMID:19539329
- Plau (plasminogen activator, urokinase): ISO PMID:18336603
- Kdr (kinase insert domain receptor): ISO PMID:12036917
- Slc22a1 (solute carrier family 22 member 1): ISO PMID:23228442
- Sdhb (succinate dehydrogenase complex iron sulfur subunit B): ISO from ClinVar PMID:19261679
- Slc22a3 (solute carrier family 22 member 3): ISO PMID:23228442
- Erbb2 (erb-b2 receptor tyrosine kinase 2): ISO PMID:16771730
- Ccnd1 (cyclin D1): ISO from CTD PMID:21693435
- Vhl (von Hippel-Lindau tumor suppressor): IEP PMID:11880179; ISO from CTD PMID:11880179
- Ndrg1 (N-myc downstream regulated 1): ISO from CTD PMID:15341671
- Tnfrsf9 (TNF receptor superfamily member 9): ISO from CTD PMID:25279216
- Tnfrsf10b (TNF receptor superfamily member 10b): ISO PMID:10693703
- Cyp1a1 (cytochrome P450, family 1, subfamily a, polypeptide 1): ISO from CTD PMID:15003126
- Eif4ebp1 (eukaryotic translation initiation factor 4E binding protein 1): ISO from CTD PMID:21813464
- Tsc2 (TSC complex subunit 2): ISO from CTD PMID:11170505
- Chek2 (checkpoint kinase 2): onset, IEP PMID:22411272
- Sod2 (superoxide dismutase 2): ISO from CTD PMID:25279216
- Flcn (folliculin): ISO from ClinVar PMID:12204536
- Flt1 (Fms related receptor tyrosine kinase 1): severity, ISO PMID:11448916
- Capn3 (calpain 3): ISO from ClinVar PMID:15221789
- Mmp1 (matrix metallopeptidase 1): ISO PMID:19843588
- Tnfsf10 (TNF superfamily member 10): ISO from CTD PMID:16985049
- Ranbp1 (RAN binding protein 1): ISO from CTD PMID:28321044
- Mapk3 (mitogen activated protein kinase 3): ISO from CTD PMID:21813464
- Eno2 (enolase 2): ISO PMID:18459456
- Gstm1 (glutathione S-transferase mu 1): susceptibility, ISO PMID:17617661
- Axl (Axl receptor tyrosine kinase): ISO from CTD PMID:25551830
- Rassf1 (Ras association domain family member 1): ISO PMID:17325427
- Dnm3 (dynamin 3): ISO from CTD PMID:28321044
- Abcb1a (ATP binding cassette subfamily B member 1A): ISO from CTD PMID:22311042
- Ptgs2 (prostaglandin-endoperoxide synthase 2): ISO from CTD PMID:12664575
- Kyat1 (kynurenine aminotransferase 1): ISO from CTD PMID:20663906
- Raf1 (Raf-1 proto-oncogene, serine/threonine kinase): ISO from CTD PMID:21813464
